# alkanesulfonate catabolic process

Organism: Schizosaccharomyces pombe
Source: Gene Ontology annotations
Aspect: biological process
Evidence codes: IEA electronic annotation

The chemical reactions and pathways resulting in the breakdown of alkanesulfonates, the anion of alkanesulfonic acids, sulfonic acid derivatives containing an aliphatic hydrocarbon group.

Genes annotated directly (1):
- SPBC460.04c: involved in, IEA

Identifier: GO:0046306
Synonyms: alkanesulfonate breakdown; alkanesulfonate catabolism; alkanesulfonate degradation; alkanesulphonate catabolic process; alkanesulphonate catabolism
Parent terms: is a alkanesulfonate metabolic process; is a sulfur compound catabolic process
